Organism: Mus musculus
Source: Enrichr library WikiPathways 2024 Mouse
Set type: genes taking part in a curated pathway
Resource: https://www.wikipathways.org/

Genes (19):
- Gsta1 (glutathione S-transferase, alpha 1 (Ya))
- Gpx2 (glutathione peroxidase 2)
- Anpep (alanyl aminopeptidase, membrane)
- Ggt1 (gamma-glutamyltransferase 1)
- Idh1 (isocitrate dehydrogenase 1 (NADP+), soluble)
- Gstt2 (glutathione S-transferase, theta 2)
- Gstt1 (glutathione S-transferase, theta 1)
- Gstm2 (glutathione S-transferase, mu 2)
- Gstm7 (glutathione S-transferase, mu 7)
- Gclc (glutamate-cysteine ligase, catalytic subunit)
- Gsr (glutathione reductase)
- Gss (glutathione synthetase)
- Gclm (glutamate-cysteine ligase, modifier subunit)
- Gpx1 (glutathione peroxidase 1)
- Oplah (5-oxoprolinase (ATP-hydrolysing))
- Ggt5 (gamma-glutamyltransferase 5)
- Gpx3 (glutathione peroxidase 3)
- Gpx4 (glutathione peroxidase 4)
- G6pdx (glucose-6-phosphate dehydrogenase X-linked)

Gene list: Glutathione Metabolism WP164
